BL8804 (STIL)
Homo sapiens, Harmonizome dataset NURSA Protein Complexes

Set type: protein complex
Association: protein-protein complex associations by identification of protein in complex recovered using IP-MS
Measurement: protein complex by immuno-precipitation followed by mass spectrometry

Genes (113):
- ACTB (actin beta)
- AHNAK (AHNAK nucleoprotein)
- ASMTL (acetylserotonin O-methyltransferase like)
- BLOC1S1 (biogenesis of lysosomal organelles complex 1 subunit 1)
- BLOC1S3 (biogenesis of lysosomal organelles complex 1 subunit 3)
- CAMSAP2 (calmodulin regulated spectrin associated protein family member 2)
- CBX4 (chromobox 4)
- CCAR2 (cell cycle and apoptosis regulator 2)
- CDHR5 (cadherin related family member 5)
- CLCF1 (cardiotrophin like cytokine factor 1)
- CPSF6 (cleavage and polyadenylation specific factor 6)
- CSTA (cystatin A)
- DCD (dermcidin)
- DDB1 (damage specific DNA binding protein 1)
- DDX21 (DExD-box helicase 21)
- DDX39A (DExD-box helicase 39A)
- DDX5 (DEAD-box helicase 5)
- DOCK3 (dedicator of cytokinesis 3)
- DSG1 (desmoglein 1)
- DSP (desmoplakin)
- DTNBP1 (dystrobrevin binding protein 1)
- EEF1A1 (eukaryotic translation elongation factor 1 alpha 1)
- EIF4A3 (eukaryotic translation initiation factor 4A3)
- ERH (ERH mRNA splicing and mitosis factor)
- FABP5 (fatty acid binding protein 5)
- FBRS (fibrosin)
- FHL3 (four and a half LIM domains 3)
- FLII (FLII actin remodeling protein)
- GPATCH4 (G-patch domain containing 4 (gene/pseudogene))
- GRK1 (G protein-coupled receptor kinase 1)
- GTF2I (general transcription factor IIi)
- H2AZ2 (H2A.Z variant histone 2)
- H2BC13 (H2B clustered histone 13)
- H4C1 (H4 clustered histone 1)
- HARS1 (histidyl-tRNA synthetase 1)
- HCFC1 (host cell factor C1)
- HDAC1 (histone deacetylase 1)
- HMBOX1 (homeobox containing 1)
- HNRNPAB (heterogeneous nuclear ribonucleoprotein A/B)
- HNRNPF (heterogeneous nuclear ribonucleoprotein F)
- HNRNPK (heterogeneous nuclear ribonucleoprotein K)
- HNRNPU (heterogeneous nuclear ribonucleoprotein U)
- HSP90AB1 (heat shock protein 90 alpha family class B member 1)
- HSPA1A (heat shock protein family A (Hsp70) member 1A)
- HSPA1L (heat shock protein family A (Hsp70) member 1 like)
- HSPA5 (heat shock protein family A (Hsp70) member 5)
- HSPA6 (heat shock protein family A (Hsp70) member 6)
- HSPA8 (heat shock protein family A (Hsp70) member 8)
- HSPB1 (heat shock protein family B (small) member 1)
- JUP (junction plakoglobin)
- KIF5B (kinesin family member 5B)
- KLC2 (kinesin light chain 2)
- LMNA (lamin A/C)
- LRRFIP2 (LRR binding FLII interacting protein 2)
- LYZ (lysozyme)
- MAD1L1 (mitotic arrest deficient 1 like 1)
- MATR3 (matrin 3)
- MKI67 (marker of proliferation Ki-67)
- MYH9 (myosin heavy chain 9)
- MYL12B (myosin light chain 12B)
- MYL6 (myosin light chain 6)
- NAT10 (N-acetyltransferase 10)
- NPM1 (nucleophosmin 1)
- NUCLEOLIN (nucleolin multifunctional protein)
- NUDT21 (nudix hydrolase 21)
- NUMA1 (nuclear mitotic apparatus protein 1)
- PABPC3 (poly(A) binding protein cytoplasmic 3)
- PABPN1 (poly(A) binding protein nuclear 1)
- PBRM1 (polybromo 1)
- PCBP1 (poly(rC) binding protein 1)
- PCBP2 (poly(rC) binding protein 2)
- PCMT1 (protein-L-isoaspartate (D-aspartate) O-methyltransferase)
- PHC3 (polyhomeotic homolog 3)
- POLDIP3 (DNA polymerase delta interacting protein 3)
- PRPF19 (pre-mRNA processing factor 19)
- RAB37 (RAB37, member RAS oncogene family)
- RBBP4 (RB binding protein 4, chromatin remodeling factor)
- RBBP5 (RB binding protein 5, histone lysine methyltransferase complex subunit)
- RBM25 (RNA binding motif protein 25)
- RBM39 (RNA binding motif protein 39)
- RFX5 (regulatory factor X5)
- RFXANK (regulatory factor X associated ankyrin containing protein)
- RFXAP (regulatory factor X associated protein)
- RING1 (ring finger protein 1)
- RPL11 (ribosomal protein L11)
- RPL12 (ribosomal protein L12)
- RPL31 (ribosomal protein L31)
- RPL7 (ribosomal protein L7)
- RPLP2 (ribosomal protein lateral stalk subunit P2)
- RPS13 (ribosomal protein S13)
- RPS14 (ribosomal protein S14)
- RPS18 (ribosomal protein S18)
- RPS25 (ribosomal protein S25)
- RPS3 (ribosomal protein S3)
- RPS4X (ribosomal protein S4 X-linked)
- RUVBL2 (RuvB like AAA ATPase 2)
- SETD1A (SET domain containing 1A, histone lysine methyltransferase)
- SHROOM3 (shroom family member 3)
- SNAPIN (SNAP associated protein)
- SRRM2 (serine/arginine repetitive matrix 2)
- STIL (STIL centriolar assembly protein)
- SYNCRIP (synaptotagmin binding cytoplasmic RNA interacting protein)
- TOP2A (DNA topoisomerase II alpha)
- TOP2B (DNA topoisomerase II beta)
- TP53BP1 (tumor protein p53 binding protein 1)
- TRIM22 (tripartite motif containing 22)
- TUBA1C (tubulin alpha 1c)
- TUBB (tubulin beta class I)
- TUBB4B (tubulin beta 4B class IVb)
- UBC (ubiquitin C)
- VIM (vimentin)
- XRCC6 (X-ray repair cross complementing 6)
- ZNF318 (zinc finger protein 318)
